G2/M transition of mitotic cell cycle
Homo sapiens, Gene Ontology annotations

The mitotic cell cycle transition by which a cell in G2 commits to M phase. The process begins when the kinase activity of M cyclin/CDK complex reaches a threshold high enough for the cell cycle to proceed. This is accomplished by activating a positive feedback loop that results in the accumulation of unphosphorylated and active M cyclin/CDK complex.

Identifier: GO:0000086
Synonyms: mitotic G2/M transition
Parent terms: is a mitotic cell cycle phase transition; is a cell cycle G2/M phase transition
Aspect: biological process
Evidence codes: IBA biological aspect of ancestor; IDA direct assay; IEA electronic annotation; IGI genetic interaction; IMP mutant phenotype; ISS sequence or structural similarity; NAS non-traceable author statement; TAS traceable author statement

Genes annotated directly (35):
- MASTL (microtubule associated serine/threonine kinase like): involved in, IMP PMID:20538976; IMP PMID:20818157
- ABCB1 (ATP binding cassette subfamily B member 1): involved in, IDA PMID:19384922
- ENSA (endosulfine alpha): involved in, ISS
- CCNA2 (cyclin A2): involved in, IDA PMID:1312467; NAS PMID:1312467
- DNM2 (dynamin 2): involved in, NAS PMID:7590285
- CDC25B (cell division cycle 25B): involved in, TAS PMID:12400006; TAS; IBA
- UBE2A (ubiquitin conjugating enzyme E2 A): involved in, IDA PMID:11953320
- FBXL15 (F-box and leucine rich repeat protein 15): involved in, IMP PMID:21572392
- FBXL7 (F-box and leucine rich repeat protein 7): involved in, ISS; IEA
- BRSK1 (BR serine/threonine kinase 1): acts upstream of or within, IDA PMID:15150265 | involved in, IBA; IEA
- USH1C (USH1 protein network component harmonin): involved in, IMP PMID:15219944
- TPD52L1 (TPD52 like 1): involved in, IDA PMID:16112108; IBA
- CCDC57 (coiled-coil domain containing 57): involved in, IDA PMID:32402286
- CHEK2 (checkpoint kinase 2): involved in, IMP PMID:16481012
- CDK2 (cyclin dependent kinase 2): involved in, NAS PMID:1653904; IBA
- BRSK2 (BR serine/threonine kinase 2): involved in, IMP PMID:23029325; IBA; IEA
- PLK3 (polo like kinase 3): involved in, TAS PMID:16481012
- BIRC5 (baculoviral IAP repeat containing 5): involved in, IDA PMID:9859993
- FOXM1 (forkhead box M1): involved in, IDA PMID:19160488; IEA
- MELK (maternal embryonic leucine zipper kinase): involved in, TAS PMID:12400006
- KDM8 (lysine demethylase 8 (putative)): involved in, IMP PMID:20457893
- CDC25C (cell division cycle 25C): involved in, IGI with UniProtKB:P06652 PMID:2195549; TAS; IBA; IEA
- NES (nestin): involved in, IDA PMID:19384922
- CCNY (cyclin Y): involved in, IDA PMID:20059949
- CDK14 (cyclin dependent kinase 14): involved in, IDA PMID:20059949; IBA
- KHDRBS1 (KH RNA binding domain containing, signal transduction associated 1): involved in, ISS
- CDK1 (cyclin dependent kinase 1): involved in, NAS PMID:1312467; NAS PMID:17495531; IDA PMID:2188730; IDA PMID:2344612; 3 more
- ARPP19 (cAMP regulated phosphoprotein 19): involved in, IMP PMID:21164014
- TAF2 (TATA-box binding protein associated factor 2): involved in, IMP PMID:10409744
- CCNB1 (cyclin B1): involved in, NAS PMID:17495531
- PLK1 (polo like kinase 1): involved in, IDA PMID:19160488; TAS
- LATS1 (large tumor suppressor kinase 1): involved in, IDA PMID:15122335
- USP22 (ubiquitin specific peptidase 22): involved in, IDA PMID:27030811
- CDC25A (cell division cycle 25A): involved in, IDA PMID:20360007; TAS; IBA; IEA
- PLCB1 (phospholipase C beta 1): involved in, ISS; IEA

Genes annotated directly: involved in, TAS (5):
AURKA, LCMT1, PKMYT1, PPME1, WEE1

Genes annotated directly: involved in, IBA (5):
CDK10, CDK3, CDK4, CDK6, NEK2

Complexes and other annotated entities (2):
- Cyclin A2-CDK1 complex: involved in, NAS PMID:1312467
- Cyclin B1-CDK1 complex: involved in, NAS PMID:17495531
